GO term: autolysosome
Species: Sus scrofa
Database: Gene Ontology annotations
Description: A type of secondary lysosome in which a primary lysosome has fused with the outer membrane of an autophagosome or amphisome. It is involved in the second step of autophagy in which it degrades contents with acidic lysosomal hydrolases.
Identifier: GO:0044754
Synonyms: AVd; degrading autophagic vacuole
Parent terms: is a secondary lysosome
Child terms with annotated genes: autolysosome membrane (4); autolysosome lumen (1)
Aspect: cellular component
Evidence codes: IEA electronic annotation; ISS sequence or structural similarity

Genes annotated directly (1):
- FTL (ferritin light chain): located in, IEA; ISS

Genes annotated directly: located in, IEA (12):
- CLN3 (CLN3 lysosomal/endosomal transmembrane protein, battenin)
- LRRK2 (leucine rich repeat kinase 2)
- PLEKHM1 (pleckstrin homology and RUN domain containing M1)
- NCOA4 (nuclear receptor coactivator 4)
- LAMP2 (lysosomal associated membrane protein 2)
- F1SJA8
- PIK3C3 (phosphatidylinositol 3-kinase catalytic subunit type 3)
- LAMP1 (lysosomal associated membrane protein 1)
- A0A8W4FB28
- SQSTM1 (sequestosome 1)
- A0A287AF21
- A0A8W4FM29

Further genes annotated to more specific terms (5):
- GAA (alpha glucosidase)
- RAB30 (RAB30, member RAS oncogene family)
- RAB39A (RAB39A, member RAS oncogene family)
- RAB39B (RAB39B, member RAS oncogene family)
- STX17 (syntaxin 17)
